Factor: Sox15 (SRY (sex determining region Y)-box 15)
Species: Mus musculus
Database: ChIP-Atlas target genes
Method: ChIP-seq peaks within 1 kb of the transcription start site, averaged over public experiments; at most 1,000 genes are listed

Genes ranked by mean peak score (107):
Rdm1, Alyref2, Poldip3, Gtf3c6, Eapp, Tex14, Oasl1, Stk4, Nek6, Zbtb3, Mgam, Grcc10, Ccdc152, Krt42, Ropn1, Elapor1, Cfap276, Cyp2b13, Asmt, Vnn3, Vmn2r10, Tma7, Prp2, Or13d1, Ccdc51,
Dlg3, Ascl3, Tti2, S100a3, Oacyl, H3c15, H3c14, H2ac19, H2ac18, Vti1b, Catspere2, Yod1, Metap1d, Or7g31, Ddx50, Ap2m1, Tma7-ps, H1f3, Opalin, Cyfip2, 4930579F01Rik, Irf2bpl, Sgk2, S100a6, Actr1b,
H1f2, Polr2a, H2bc18, Or52n4, H2bc8, H2ac8, H3c6, Klra3, H2bc6, Slitrk1, Nxf3, Evl, Tm4sf1, Vmn2r4, Tgif2lx2, Tgif2lx1, Vmn2r22, Or2t26, Trmt61a, Adam1a, H2bc4, H2ac6, Or5p64, Smdt1, Pla2g2f,
Nmnat1, Lzic, H3c7, H2bc9, Chmp2a, H2bc22, H2ac22, Tmbim4, H2bc24, H2bc23, H2ac24, H2ac23, Clcn4, H3f3b, H2bc13, H2bc1, H2ac13, H2ac1, H2bc15, H2ac15, H4c1, H3c1, H2bc12, H2ac12, H1f5,
H1f4, H2bc3, H2bc11, H2ac11, Pgd, Erdr1x, Foxk1
